GO term: signaling adaptor activity
Species: Nakaseomyces glabratus CBS 138
Database: Gene Ontology annotations
Description: The binding activity of a molecule that brings together two or more molecules in a signaling pathway, permitting those molecules to function in a coordinated way. Adaptor molecules themselves do not have catalytic activity.
Identifier: GO:0035591
Synonyms: signaling protein recruiting activity; signalling adaptor activity
Parent terms: is a protein-macromolecule adaptor activity
Aspect: molecular function
Evidence codes: IEA electronic annotation

Genes annotated directly: enables, IEA (4):
CAGL0B02013g, CAGL0L03410g, RHO1, TEM1
